microRNA set: defense response
Species: Homo sapiens
Database: miEAA, miRPathDB GO Biological process mature

microRNAs (30):
hsa-miR-1-3p, hsa-miR-125a-5p, hsa-miR-125b-5p, hsa-miR-126-3p, hsa-miR-127-3p, hsa-miR-1277-3p, hsa-miR-130a-3p, hsa-miR-132-3p, hsa-miR-138-5p, hsa-miR-145-5p, hsa-miR-146a-5p, hsa-miR-148a-3p, hsa-miR-155-5p, hsa-miR-199a-5p, hsa-miR-200a-3p, hsa-miR-200b-3p, hsa-miR-200c-3p, hsa-miR-206, hsa-miR-21-5p, hsa-miR-22-3p, hsa-miR-221-3p, hsa-miR-223-3p, hsa-miR-29a-3p, hsa-miR-29b-3p, hsa-miR-34a-5p,
hsa-miR-3675-5p, hsa-miR-376c-3p, hsa-miR-429, hsa-miR-451a, hsa-miR-9-5p
